Organism: Homo sapiens
Source: miEAA, miRTarBase mature

microRNAs (2):
hsa-miR-215-5p, hsa-miR-192-5p

microRNA set: CCDC150
